TCF4 (transcription factor 4) (part 3 of 3)
Homo sapiens, TFLink, small- and large-scale evidence

Targets, continued:
GRIN3B SERPINA11 NFIC ACTR1B HJURP KDM2B MTM1 SPIRE1 SLTM KRT73 SYT7 TCEA3 CDHR5 MCM3AP DAB2IP KIAA0753 LRRC40 EMC9 HSD17B11 RABL3 E2F4 RWDD4 NDUFB11 DCK FBXO8
GNAI3 DHRS12 RAD54L USP45 SPATC1 TIMM22 BACH1 TMEM203 VPREB1 IL16 EXOC7 UNC93B1 GID8 CCDC62 APEX1 ZSCAN2 LNX1 TSFM ISL2 PPP1R15B TRIP4 ADAT3 GALP TSSK3 ILF2
MPLKIP TXN2 NECAP2 ALS2 DCAF6 MON1A MITD1 ZNF250 LAPTM5 NENF RWDD3 WBP4 DHPS MEGF6 TULP3 SLC35G1 SSPN UQCC2 CFAP73 RPL36 PRR16 SEMA4D C11orf21 ATXN7L3B TCF7L1
PRTN3 RACK1 VGLL4 RBM34 ZNF175 DR1 MARCHF2 TMEM33 HOOK1 NUP85 ZNF568 ALPP DNAH17 SLC39A13 LSM5 HSPB6 TCTN1 AQP12B IST1 DCDC2B NUP210 TREM2 ZSCAN29 PMEL SLC25A28
CISH NOTCH2 C18orf21 TSC2 P3H4 CNOT4 LRP2BP HHATL PLEKHJ1 CCDC47 SLC6A1 HDAC1 EFCAB7 LOXL1 PHACTR3 HERC6 SMTNL2 F2RL1 GPBAR1 CLDN11 ARMC7 HNRNPA3 TPR PLEKHA8 SRI
PYM1 MSL2 WDR5B BCHE TRIM37 ASF1A IDNK PARP3 TTLL5 MAPKAP1 MTURN BIN2 ANP32A LARGE2 DYNLT2 PPP1R21 KDM3B WAPL TRMT10A MYL11 PET100 MED22 EMX1 BRI3 ZNF18
ZNF549 DDX18 RPL23 CALD1 STYXL2 COPRS FAM222A CPA1 CARMIL2 FEM1C PMS2 ACADSB USP19 ASB2 MAPKBP1 SUMF2 SLC6A8 ZNF561 ICE2 STK38 UBR2 LPIN1 LYSET DOCK5 ARSA
GZMB SPATA7 KDM2A SLC5A3 CFAP53 RNF34 INPP5D BLTP2 GPHRB CSF3R AKR1D1 POMP RFX1 FGFR2 CPXM1 RIT1 IGHD3-3 GABARAP TMEM150B CYTH1 ZNF320 NF2 RFXAP IGKV3D-7 TSPAN1
ZNF439 TEKT2 PPP1R27 ISCA1 KANK2 ECE2 RGS14 GCLC COLEC12 DDX4 ACAA2 NEUROD6 NDUFC2-KCTD14 PPFIBP2 ATXN3 SMCO4 GPR171 NIBAN1 BPIFA1 RIBC1 DNM1 PPM1G TYSND1 DCTPP1 ARHGEF16
UTP23 TOGARAM2 KRT5 IGHMBP2 TTC7A TCEAL1 UBXN8 LGALS1 ZBTB14 EML4 TMEM229A GHRHR PRDM11 STARD10 ARL5A FIBCD1 FBXL19 WSCD2 MTIF2 ZNF575 SLC12A9 CDCA4 TTC13 MAST1 ADGRE2
SFR1 IQCB1 NANOS1 COL6A2 GTF2A1 CCDC116 SAYSD1 CSK TTLL3 ANKRD18A MASTL EAPP KLHL27 CFAP46 RRP1 CFAP263 CDK16 SAMM50 PRXL2A TFAP4 ZNF714 LSM8 CTSC PLOD3 C22orf46P
MCM3 NECAB3 LOC114841037 GLI1 KERA MFSD12 FLT3LG PRSS48 MED12L PPP2R5C TMEM64 NKD2 PRDM2 PTGER4 MRGPRF BLZF1 UBE2Q2 YPEL3 FMC1 CRAMP1 CLCC1 LONP2 PRR14 ATP6V0A1 TUBA4A
LHX4 USP38 FADS2 CYB5B CCND2 MS4A15 ATP7A SEC23A SLC25A26 SDHAF3 CHMP4B PNOC AGL SP100 KIF3A TNRC6B PLGRKT DNAJC8 MCOLN3 MDH1B CPS1 RICTOR ARL4C HAPLN4 DNAAF8
IFFO2 PPP1R37 TNFAIP8 SVIP RPS6KA2 RFXANK NRN1 SMPD1 SRPK1 C11orf68 SDSL PARP9 ZC3H15 ZNF664 FBH1 BMP4 SLC7A8 PSMB10 NUP133 ATIC ZNF274 RCAN3 GNPNAT1 IGLJ3 OBI1
CHIT1 MRPS21 TOP3A MAPKAPK5 PPP1R42 CCNO SLC60A2 EXOSC10 KLLN ICAM4 GLOD4 PTH2 CCDC106 IKBKE TEX28 NIP7 JMJD7 NLK PPP1R12A MCM7 PRCD TBC1D3I PLXNA2 TAF12 APOOL
CIAO2A APOL2 MAP3K13 DMPK N4BP3 TOB1 AMN ZNF337 BOLL LOXL2 PVALB ARFGAP1 KRT27 CIP2A P2RY10 D2HGDH RPS28 EFCAB5 GDI2 PSMB5 MANBA NFXL1 PSMG1 NRXN3 KRT80
COL13A1 ILF3 IGF2BP3 MNX1 IGLL1 EYA4 AKAP13 KIF14 DORIP1 TMEM59L C5orf34 CIRSR RING1 MAGI3 CSTPP1 DGUOK EHF OAF TLR9 FAM53C SACK1F ZNF638 CD46 DRAXIN SASH1
COQ3 SPOCK3 ZWILCH THUMPD2 CENPBD1P FBXL2 PLXNC1 ARHGAP26 VANGL1 CCNYL1 PTPN22 SNAI1 PIAS3 FAM90A1 PRMT5 SURF4 CRKL ACYP1 ZEB1 HOMER3 ERO1B NR4A1 C1orf167 ARL15 ARPC5L
SYNJ2 DHX8 GCNT1 SUGP1 MAP3K7CL FBXL7 IK MS4A6A PRPF39 HHLA1 CCDC117 PAM16 AHNAK PROM2 ACSL6 KIF19 RPS10 FNDC11 F11R KDELR1 GTF2H4 STXBP6 NFATC2 SMG6 TATDN2
KPNA2 SPRR5 WDR6 HNF4A ZNF133 SOCS3 SNX18 B3GAT3 CALML4 CCSAP EPN3 UTP14A SLC25A47 ORMDL1 MRPL12 EID1 TCFL5 CTBS KLHL30 TRAPPC2L ZNF705EP DSTN BIRC3 CCT3 OTULIN
PVRIG CCNH DPPA4 EPS8L1 ZNF598 IGLV1-44 LUZP2 MRPS7 MYEF2 ISCU DFFA PLEKHG2 IL12A THNSL2 DCAF13 WIPF2 RAVER1 ACSBG2 WDR91 COQ5 GLB1L MYD88 RNF32 SNRPA BLCAP
ARFIP1 IGKV1D-16 BBS10 CITED2 RALGPS2 MPIG6B ICMT PKM ADORA3 DOCK11 MAD2L2 ATP6V1G3 PDSS2 FBXL3 BRMS1 GUCA2B RNF223 MAPK12 ANK3 CTNS PTPRU BTG3 SON SERINC3 PAQR3
TLCD1 ZDHHC14 COPS8 BIRC2 ANAPC2 ELP3 RANGAP1 TSLIG3C MEFV RAB13 ETFA COMMD1 AFG1L RASGRF1 LRP5L GPATCH3 CDH18 ZNF441 NAP1L1 ARHGAP9 TMEM108 CSF2RB MUL1 DCXR PPP1R3E
ANXA6 TNFSF12 RFK KRTAP12-3 LRRC14 DMTF1 DENND1A WRNIP1 ZZZ3 DQX1 TUBGCP4 CMTM3 ASMT MRPL16 CDH22 AKAP10 TGDS CRY2 BUB1 PPP6R1 L2HGDH ARHGEF6 CHD9 PRPF3 TRMT6
SLC17A8 TMEM238 SLC11A1 CRISPLD2 PLA2G4F MMAA ZNF583 NTAQ1 GTF2IRD2B FAH TLCD5 ZNF223 ERG CHPT1 PRICKLE4 CNKSR1 SFN OR6C1 AMOTL2 COX6A1 NFYB ZNF26 MTTP SLC30A1 PCSK1
IGLV5-48 CD244 FOXS1 ZNF688 SPAST JTB BRPF1 FBXO41 IGSF22 FRRS1 GNA12 ETNK2 PROCA1 THOC1 MICU2 VAMP4 JAML PRX NARS2 DISP1 SLC9B1 CAV1 SLAMF7 ENO3 ZCCHC24
NR1H4 GPR33 KIF1B COL17A1 RARS2 CASP10 ZNF296 HSD17B12 CCDC61 ASPG HSPA2 LRRC32 SGTB TMEM263 CAPG OR4C46 PTBP1 ZDHHC1 ASPH EPB41L1 FTO ARID1B ATP6V0B PARP15 ZNF451
ZNF417 RGP1 PRPSAP2 CNST SIPA1L2 KANSL2 TMEM44 EMP1 ZNF511 ZNF136 TJP2 BORCS5 SND1 ACAP2 MAP3K8 TAF13 MAP6D1 LCN10 MFAP4 POU5F1 TRIM28 S1PR3 ABCC3 KMT2A PARP14
FSD2 RMP64 LBH PTK7 MTR CHID1 CRMP1 ACAD8 LPP SCNM1 TMPO ZNF333 LAT2 ZSWIM7 VTA1 UBR3 RAB3A TTC17 CEP164 OTUB2 BTNL9 CLCNKB LINGO4 FSTL3 SYN3
ARL11 MMP15 SRSF10 HAS3 TRIB1 NBEAL1 ARMH4 ITK ZNF621 CHRDL2 EDAR BNIP2 CDC27 FANCI LUC7L ATP5PF SNX4 PLXNA3 SMAGP DPP3 IL10RB RP9 LIF ST3GAL6 TCOF1
TMEM91 LRRC37B NOXO1 SEC24C ECE1 MGAT3 BCL6 VKORC1 ZDHHC2 XRCC5 TAFA2 MYO1F TRHDE PRCC BCDIN3D TCHP DAGLA DMAP1 ACAA1 IGHD TRIM35 MED6 CHAD ZNF862 SPAG8
FBXO34 HSD17B4 TM7SF2 JMJD6 FLT3 MOSPD3 RRS1 BID MTNAP1 EIF2AK4 NRAS TMEM143 MED12 SLC4A2 ZNF544 HAGH PTGES2 THAP1 SLFN5 HELLS ALAS1 ZDHHC24 SLC25A36 LIMD2 SARDH
PTP4A1 NLGN2 EEF1E1-BLOC1S5 NKAIN4 SOD2 CSNK1G2 DNAI2 ANKRD18B ALDH1A3 UGGT1 FKBP11 NRF1 FHIP1B RAD51AP1 CADM4 NIPBL FAM177A1 PLPP5 INCA1 MAP3K6 P2RX1 GRK2 C19orf44 FKBP10 NOTCH1
SPOP OPRL1 PODNL1 PI16 NRXN2 PNISR ZMYND8 SMIM26 TXNDC5 SACK1G RECQL4 SLC8B1 CDC37 ZC3H12A DECR2 SIRAL1 CADPS PHOSPHO2 TLX2 GNMT BKGD SLC19A1 LYVE1 ZNF555 CUL5
AGAP4 PLCB1 GVQW1 TNIP3 HIVEP1 SLC26A2 ALCAM NINL UVRAG RGS4 PHETA1 RNF216 SLC39A3 ICAM3 NACA TNNI3K TTLL12 PDE6G TIGD7 PUDP PSEN1 PRRT2 SPAG6 KCTD13 DNAI3
RPS14 SIGLEC6 FRMPD1 BCAS3 TMEM9 USHBP1 MED7 TMEM69 PI4KB RHBDD1 DOCK9 FCSK RUNDC3A SAFB2 BCL2L12 WDR17 GRM6 PPM1H LRRC73 FAM135B AIFM1 TRAP1 MEX3D TMEM105 B3GALT2
SLC52A1 ELOVL7 ZNF641 ARPC1B HEXIM2 RAD18 ARSI CNTN4 COX5A CLPTM1L TMPRSS11F RSL24D1 ILK KDM1B PRDM10 FSCN3 SRPRA APEX2 NSUN6 SERP1 MRM2 FBXL22 SIK3 TXLNB USP51
PYROXD2 UBQLN1 SLC30A5 AIM2 MLEC TRIM25 NFKBIA NUDT5 VMA22 SSR4 SACK1E NAP1L4 BBIP1 MYBL2 NAPRT SEC61B DDIT4 SMPD4 EMILIN2 MIDN ARSG CNOT7 GNB3 ARHGEF17 RNASE4
EPOR ANKHD1 SRRM1 FAM111B F5 UBTD2 SNX5 INO80B CAMK2D POC1B MYL12A MIER1 CETN3 PSMB9 PAFAH1B2 ANKRD13A TMOD2 CLTA PFKL TRGV3 NDST1 UQCC1 IAH1 FUT6 HROB
P4HB TRMT11 TNFRSF10B AGPAT2 DNPH1 CRYZ TRIM8 RER1 MYC FOXP4 CD320 CTSG MRPS24 ESR2 PSMC5 RNASEK NGRN CER1 ABCE1 DOCK6 PTGS1 TOMM20 FOXJ2 EML2 TNFSF13B
NIN POLR1A PDE7A ZC3HC1 MYPOP TSC22D3 NIPAL2 DNMT3A RPL26L1 MIS12 CAMK2N2 PECR GARNL3 PASK DIMT1 HHLA2 CCL3L1 BUB3 ACSM5 KCNQ3 GUK1 KRTAP5-3 KCTD5 ETNK1 CFAP418
TRIP6 NOL7 CYP2S1 ZNF567 ADAM32 METTL15 NOB1 SLX4 KHSRP PIF1 NEK2 MFSD1 BTF3L4 BPTF SLC47A1 NFKB2 FAM177B NUP37 GMPS C1orf35 TASL LDLRAD4 LRRC31 NKTR SLC27A5
CDX1 SRC DCP1B R3HCC1 CPD MYCBPAP DENND1C POGK PCBP4 JADE2 ZNF347 CYP20A1 TAPBP ZRSR2 PFKFB2 PIK3R2 ZNF3 PISD LILRA1 INAFM1 TBCD SEMA6A TXNDC12 SMAP2 KCNIP2
EIF2B5 CD44 DHCR7 TOX4 TDRD9 DEFA6 TMEM267 FMNL2 C19orf73 TNFRSF18 TMEM258 SLC39A4 TIMP2 HMCES TLE3 KLHL18 GEMIN7 FIGNL2 KBTBD4 TMF1 SQLE HAX1 ELP2 ADORA1 TMEM138
ELN SMAD4 DNAJC16 PTPRN EXOC1 GARIN2 GINM1 MUC17 ACOT11 XPO1 LRRC58 GPR37L1 TRMT1 SAMD13 MRPS16 LMAN2 KLC1 HNRNPA2B1 SLC35C1 RHPN2 LDLR CABP1 NUTM1 ETFB ZNF628
THAP10 MCF2L2 GRHL3 CAPZA1 SPDYE5 ATP2C2 IZUMO4 HTD2 HMGCL ACSS3 PRPF19 KLHL17 ZNF248 SV2B PCDH1 EMC8 GGA3 SQSTM1 MMUT THAP7 DIAPH1 CLDND2 RUFY4 MTOR FAM163A
TKT CGB7 SBNO1 MKNK2 SS18L1 HOXC5 GULP1 ARID4B RBM17 IGLV3-19 SMARCAL1 SLC34A2 SIGLEC1 POM121 ZNF362 PIWIL2 CNOT2 FAM47E CBLN3 TBC1D2 NDNF LENEP ZNF524 SLC7A5 CIAO3
KCNIP4 SHC2 NXPH3 CDKN1A ZNF687 FCER2 DGCR2 RPF1 ZNF334 INSYN1 PROC LY96 MICU1 NUP214 CD2AP DYNC1I1 ITGA2 FXN SOCS7 PANK3 TAS1R1 RC3H2 LCK ALKBH5 MCM4
LY75 STAM CUEDC1 C1orf159 LYSMD2 ZC3H12C C12orf56 IGLV3-27 IGF1R NPEPL1 AFTPH STAG2 AGFG2 LYZL6 MDFIC EIF2B1 LINS1 RBFA GRHPR POMGNT2 NUP43 MRO TBKBP1 DBNL PIGA
PSIP1 PTPN6 MAFK LRMDA METAP1 COG8 NPHS1 LRRC17 ZC3H10 TIAL1 LGALS2 CASP9 MICAL3 SREBF1 EHBP1 NPPB CISD3 CLBA1 CBY1 SUPT7L TSPAN4 ABHD11 TIPE1 RASSF4 PXMP4
SIPA1 APELA XRCC6 RAPGEF3 ADAM19 DES CDK5R1 TBC1D23 MIF4GD RBFOX2 RCAN1 MRPS22 CCNB3 CSNK1A1 ANKLE1 MEIS3 TPRA1 ZNRF2 POMT2 REEP2 RPS3A BACH2 ELMOD3 GTF2H3 RNF113A
GALNT4 ANKRD12 MRPL33 PAX5 CENATAC SLC66A2 FAAP20 TCEA1 PCNP ATG16L1 LTV1 GDPGP1 NUP62 ZFPL1 POLRMT CSNK1G1 RABEPK TTLL4 ZNF428 PACS2 SPICE1 PHB1 BTBD9 XPNPEP2 RRBP1
RPL24 TFB1M CCNQ NID2 C1orf74 B3GALT6 LILRB2 LRP4 COQ6 TEX15 RDH11 KAT8 IRS1 NTRK2 ANGPTL2 PRKCG NIPA2 SLC39A7 DAB1 IL5 CTNNA1 PCNX4 ZNF548 MYO1A ALOX12B
RNF151 LMNTD2 USP22 TREX1 ZC3H11A SEPSECS FBXL15 TMEM209 PCDH8 LIAS EEF1AKMT4-ECE2 PIEZO2 MKRN1 ARHGAP15 PRICKLE3 CCT7 NR6A1 KIRREL3 IRF3 ERP29 DFFB HELQ TRIM66 KLC4 MLF2
CLDN14 ALG5 TRAJ48 DROSHA SMARCD2 PMM2 NDUFS6 SNIP1 LMNA TRIM47 PSD3 CPNE7 CREB5 ATP2B1 ZPBP DUSP22 ZC3H13 NIT1 GAPT TMEM186 SUN2 TPD52L1 DAPK3 IFIT2 XTBD1
SLCO2A1 AP2A2 HTT IFITM10 ATG13 SMIM33 LRRN2 STRIP1 PHF23 DCTN3 RNF19A CNPY1 CTTNBP2 ZFAT FBXW4 SDK1 CASKIN2 UFSP1 ARL8B MRPL20 GATAD2B DAP CLPX AIFM3 ADAMTS14
ACTR6 GXYLT1 FLVCR1 RAB27A CCDC33 NKAP AFAP1L2 SPG11 PLK5 NPHP4 EIF2S1 EIF6 FAM43A PKN3 PTCH1 CYC1 ATP8B2 HSPD1 JOSD2 FURIN MSTO1 ZNF282 WBP2 ATP6V1H CABP7
RNF41 CAMSAP3 CTNND1 ZMAT2 RIOK3 PRRC2B CPEB4 UBTF PTRH1 NSMCE4A MBIP COX5B NUCLEOLIN AP1B1 NDUFA6 MAK16 GRN CLCN3 MPO HESX1 LRP8 PBK NPAS2 TMEM167B NIPSNAP2
NOP2 NEBL SRP9 RAPGEF4 STUB1 NLRP4 COG5 CLN8 PTPN4 RASAL1 LRP10 PNN CFAP97 CAMK1D TRABD2A AP1G2 TRGV8 TMTC3 KTN1 PGM3 TPSAB1 C6 PSMD1 ATAD1 SLC75A1
RGS5 SNTG2 CHCHD4 SOX15 HSPBP1 C1orf210 CDC23 TYK2 ATP6V1G2-DDX39B TSEN34 STAG3 CTXN3 WDR38 ZNF616 CREBZF SELENOM COL12A1 TMEM98 PGRMC2 CYP51A1 PDIK1L ASB5 CHRNA7 PEX12 CTDNEP1
NRCAM TRIM31 USP8 CCDC186 CCDC13 CAMKK2 LTBR PRKRIP1 TJP3 AEBP2 CHP1 SHC4 GNG2 LTC4S LASP1 TGM7 LAT EFCAB14 AKNA SLC6A13 RRP36 CYP4F22 PPM1F BRSK2 TMEM80
CCDC93 FGD4 PPP1R18 CCDC51 GHDC IGKV3D-20 RXRA PRKCZ WFDC8 DISC1 ADAMTS18 ST3GAL1 SKA1 STX11 NABP1 DUSP10 SRPK3 LZTR1 DUSP3 EP300 ANKRD24 PIP5KL1 USP30 MECOM PLA2G1B
CC2D2B ERI1 TMEM132B APOBEC3F AQP8 BRIX1 AMBRA1 RBM3 HADHA HERC5 GTPBP3 CANT1 WDR1 CATSPERQ LMBR1 MTMR14 COMMD3 GNRH2 SLC45A1 MTHFS PRR22 DUSP12 ITGB1BP1 FASTKD1 DNAAF1
TBC1D5 IFNA2 BDH1 CAPS ALKBH2 CLEC16A TRUB1 FEN1 RARG PLEKHM3 DNAJC14 GPSM1 NLRP11 ALG11 MRPS33 CARD10 ADAMTS13 UPK3BL1 PAPPA BUB1B FBXW5 SMYD5 UBE3A TMEM101 SAMD12
WBP11 PPIH SLC20A1 PACSIN2 GFAP PAICS FANCG RPS11 PRPSAP1 ESRP2 MFAP2 ZMAT3 H2BC13 DEFA5 UBXN1 SLC25A14 TRAF4 ZNF541 AXIN1 PAIP2 TAOK3 CHST12 CLCN6 FOXA1 TACO1
NFIX COBLL1 ZNF181 IL2RB RXRB TMEM52 MAPK1IP1L KRT17 USP12 HNRNPU NAMPT CDC50A SLC35E4 BFSP2 NPPC ING3 DOK3 CHMP5 ZBBX USO1 CFAP119 VAV2 TRAV41 LHB TAB1
MYBL1 ZNF580 SH3KBP1 JRK CRB3 UHRF2 SUSD6 UTS2B LIN7B GJD2 CDH10 LRR1 GDA SOWAHB THAP12 SLC45A2 PAFAH2 CBX6 TMTC1 LRRC34 ARFGAP3 MRPL10 DLX5 TAB3 CCDC40
CACNA2D1 PPARGC1A SEPTIN14 PDE5A ERAL1 RAD9B RCN2 POLE2 CXCL16 C16orf95 SALL2 CNTLN VPS26B IFI16 MEP1B KMT5B RAD50 PEBP1 ICAM1 KLRC2 FHIT UACA PDE4A TPM3 TFEB
PCYOX1 TSLIG2 SYBU TMEM278 IL40 GCC1 ZNF211 PTPRN2 POC1A DNTTIP1 UAP1 EML1 GPR146 LTB4R2 TBCCD1 TBC1D10A VCPKMT GADD45A RCN3 S100A11 GOLGA3 ATP5MF-PTCD1 VPS33A TRIP13 FAM234A
AHDC1 GMDS PHF10 NUDT7 NPAS3 ZNF461 MORF4L2 TFDP1 SETX NRG1 LAMP1 TEN1 ITPR3 CNOT6 FXR1 EFR3B KYAT1 ATP6V1A RPL29 TOMM7 ABCA7 SDE2 CUL9 AKAP9 HDAC10
SCARB2 RAB24 CHAF1A SETD5 PATZ1 NUP153 C2orf81 RMDN1 ALDH3A2 ASF1B SRL SDF4 FIGN PLXNB3 F13A1 TCF25 PDE6A USP40 INSC GC PIK3CB CNTNAP1 PLCG1 PMS1 UBQLN4
ARL8A KLHDC4 KLC3 CA6 SPECC1 BRF2 GLB1 RAD23A PARP1 SMIM22 H1-3 TAGLN2 SSR2 PIGY SAT2 ELOF1 ZNF579 SLC25A11 CEP19 KRTCAP2 CANX C6orf132 NDUFA9 HIGD1C ERVW-1
MAN2C1 ANKRD46 TCIRG1 VEZT ZNF786 ASCL2 UBE3C TMEM260 PNP FRMPD2 DEF8 OPN3 ACAD10 AP3M1 METTL16 IGHV2-5 RPS13 NHLRC2 PHF12 DHX16 PPP1R14C C2CD5 NUDT13 SEMA4C EIF3L
SLC2A7 ENC1 RBFOX3 GOT2 AKT1S1 SLC16A11 RAB34 LMBRD1 CCDC148 RNASEH2A SFXN2 UNC5A SH2D4B SGPP2 PLA2G2F SACK1H PGAM2 PHB2 CAPRIN1 EOMES POU6F2 CFAP20 ALPI LMCD1 BABAM2
EFCAB10 SLC25A52 MAGOHB USB1 BTG2 XYLT2 PLXND1 TMEM184B JRKL TUBGCP3 TAF1C CFAP96 ZNF8 TMEM191C ADAM11 SLFN13 PALB2 SLC40A1 PNPLA8 MPDZ TNFRSF21 ATP8B3 PPP1R3F TTC39B KANSL1L
ADAMTSL5 AIRIM SNAP47 POLR1B MARF1 RLIM PDLIM1 CROCC LINC03040 RPL34 VAPB PAFAH1B1 APCDD1 SCAP LIN9 JSRP1 DHFR2 ADD3 IARS1 ENAH RNF145 MFSD2B CDHR2 C1R LYPD8
GCC2 LRRC14B GEMIN4 CHPF2 MRPS10 CEP250 LUZP1 POLD1 CIMIP2A ELK4 BLACE NOC3L ACOX2 NDUFAF5 ZNF724 UQCRC1 CNBD2 OCEL1 GTF3C2 DYNC2I2 WEE1 IGSF21 NCOA4 IGKV1-5 BAZ1A
RGS9BP NBEAL2 OSTF1 CEP350 HMGCR ZNF91 MPHOSPH8 KLHL21 ZNF721 KRTAP5-8 RAET1E TOMM34 OAS2 ILDR1 NIF3L1 MAN1A2 DCSTAMP METTL5 UCP1 ETV4 DNAH2 WFIKKN2 DHX36 BPHL DDX3X
PRKAG2 POLG2 AP4S1 PBRM1 ARL2-SNX15 TMEM198 KLF7 PPP6C QDPR UROD RESF1 HIBCH BARD1 BEST2 PPP1R8 ILDR2 IGHV3-7 OTUD4 NUP58 NOA1 TMEM255B KAT6A SNX8 GYG1 IGLJ6
LIME1 SCO1 ZNF260 TRMU RBM12B ERLEC1 TFG ZNF367 CKS1B CHMP7 NAIF1 FLNA MFSD2A PSMB8 PWWP3A POMK FUOM GPR157 TRAPPC4 DUS3L KRT85 SLC47A2 P2RX4 KIF21B DUSP6
TMEM86A VDAC2 RALGAPA2 RMND5B ERBB3 BHLHE23 MICALL2 FBXO17 SARS2 NLRC4 OSBPL9 SLC5A2 TLK2 MRE11 PMAIP1 ATAD3A KLHL32 BCR PPRC1 TRAIP LHX1 NUCB1 DNASE1 ZFC3H1 GRID2
LYPLA1 OCIAD1 E2F6 PARP12 CFAP126 APOO SH3BGR VAMP1 MYO6 ECSIT EIF5 FCRL4 ZBTB18 CA14 MAP2K1 PACSIN1 PEMT NUMB CDC14A EP400P1 MIA2 CERS2 CD63 ZNF707 TAF2
VPS18 CROT CNN2 SEC31A DMAC2 NOCT P3H3 CCDC134 COIL SLC9A3 ENTREP2 NEU2 TANC1 SUCNR1 STRADB CCDC38 SPATS2L SPAG9 ZNF571 GPM6A PEBP4 LOXHD1 SEC22B ANKRD53 LAMTOR1
CUL4A FBXL17 CEP72 NR1D2 SLC25A16 KLC2 MRPL41 RPS6KA4 RHOT2 EID2B SPRY4 TMEM183A CARD19 ZNF675 HGD GNAS KIAA0319 TNFRSF9 SLC16A2 SNRNP35 CINP ST14 L3MBTL2 ZNF503 MEF2C
AVPR1B DIP2B CYP19A1 COX7A2L AJUBA BZW1 BIN1 USP14 CHAT REXO2 ME3 PCLAF BCAS4 MAD2L1 HS3ST1 SHOC1 FAM3A ANXA2 USP11 R3HDM2 HEY1 NOP10 TMPRSS7 MRTFA TRAV38-2DV8
CCDC183 NALCN MLC1 TSGA10 QRICH2 TMEM14A PLEKHH2 CD28 ACVR1 TOMM20L GDE1 PLD3 IL27 RAPGEF6 CD47 KLK3 RRP15 TIFAB LONP1 SOCS1 ADCYAP1 ENO2 RETSAT KBTBD6 CSNK2B
PIGU ZNF142 KAZALD1 NMU DPM1 KAT5 ECH1 JAG1 SPSB4 CA9 RTRAF LYPD5 PGM2L1 SIRT4 ADAM8 AEBP1 BORA ASTN2 AIFM2 EPDR1 PARP8 KRTAP5-10 CDK19 CSKMT PHC3
SLC35B3 PTPRC SLC38A10 C4orf33 DEPDC5 VAMP2 WDHD1 NHERF1 ZNF594 MAOB CXCL2 IFT38 SETD4 ITGB8 GHRL IRF6 PEX5 AIF1L ALDH1L1 MMP24OS ELMO1 CHRNA3 DNAJB12 SRSF4 GLYATL2
PRUNE1 CCNP CALML6 RASSF7 FAT2 CRACR2A HDAC8 PRR12 TTC39A CHRAC1 VAT1 SMURF1 ELAPOR2 IKZF1 TTC5 CKAP2 ITGA11 THUMPD1 KCNN2 CTSB SPOCD1 FAM149B1 METTL3 SDS TLR6
TRPM3 CACNB4 HDAC11 EIF3D RCBTB2 FAM163B CCL2 WSB1 EXD1 KIF23 ASCC3 NFATC3 ATF5 SF3A2 CIB1 TMEM154 SNX17 MCUB TRIM23 GK5 KIF16B BOLA1 GBA1 SLC38A8 ARHGAP12
PRR19 JPT2 GABRR2 ZNF408 NIPSNAP1 GALK1 CWC27 DENND10 TMED9 SYNM DPY19L4 ARNT ZNF789 MAP3K2 AKIRIN2 KHK ATP2A3 DAD1 CEP152 IL17C TFB2M PSMC1 GRIP1 MMAB PKN2
POLQ DPYSL2 TTC21A POU2F1 R3HDM1 RDH14 PSCA SLC24A4 LPCAT1 CDK11B HCK SETD7 ADAMTS7 MX2 PGBD1 NPIPB2 PIM3 ZACN TMCO4 LRSAM1 CFAP68 PLEKHA5 IDI1 DNAJB2 MORC3
RTN4 PIK3R3 SC5D BSG IFRD1 GNGT1 KIAA1614 CDKN2AIP USP5 RPL41 TIMM17A SURF1 MGST3 TRIM29 SDCBP2 SIGLEC8 PGLYRP4 ARHGEF1 VPS52 TMEM102 TDRKH PEX39 EMC7 SMO CUEDC2
PMEPA1 BRWD1 PNPLA7 PDHA1 MYRIP VNN2 HEMK1 TMT1A GOLGA6L9 CDK5R2 DHDH H4C1 CFAP61 AQP5 PLD1 CTRL HOXB5 CBLL1 HIPK3 TLE4 CIDEB SLC13A2 BAMBI KCTD20 HECTD1
PIH1D1 ABCA12 VWA5B2 NQO2 KATNBL1 VRK3 XKR6 RTKN MAP2K6 RO60 FOSL1 AP3M2 ADARB1 LTO1 PRRX1 ZNF420 DCP1A APOC4 SCAF8 SLC25A5 BASP1 OGG1 SLC27A1 TIMM8A C1orf105
TLK1 WDR72 VGLL3 LRCH4 MON1B FOXN2 ADGRD1 SHROOM2 LGR6 LGALS3 TIMM10B SORCS1 ACP3 DUOXA1 PSD SLC15A4 TNFRSF13B MAP1A SCHIP1 GABBR1 DAPK1 PODN FAM131A SSBP1 ATAD2B
ATP6V1B1 LMF2 MRNIP LGALS4 ACKR5 SPAG7 CCDC71L PDGFRL KPRP ZNF423 ZNF138 LMO4 PGD PFKFB4 CD34 ATG101 TSHR MATN2 CEP20 AKAP8 SLC12A8 DLST TMEM129 PLB1 PRDM8
MORN3 HDHD5 SREBF2 COA4 MBD6 DIABLO CDK5 IGSF23 MRPL15 CFAP58 BET1L NMRK1 MGST1 CLCNKA FES PPFIA1 DIPK2A RCE1 LY6G6C PHLPP2 EIF1B PABPC4 OSTC BMPR1A CHCHD10
ORC5 PPP5D1P RPL22 ZBP1 MTHFD2 VMAC DAZL KLK1 IGLV1-40 PPWD1 FANCD2 NAA50 INMT BOD1L1 ASCC1 NUDT3 TMEM54 PGAM1 PTGIR MRPL51 CNDP2 PRIM2 ZNF331 USP7 ASB14
CIDEC RNF185 PPP2R5B TRIB3 PGAP6 TBC1D17 PPIB MED1 C4orf50 SERTAD1 HEPH NFX1 BTBD1 ARL1 NAA15 ITIH4 L3MBTL3 DGKB CA8 ARID5A IER3IP1 SLITRK3 DAAM1 RBBP7 PCDH15
ZNF605 ETFRF1 SH2B2 SEC14L5 EIF4A2 TCN2 SHISA5 C2orf69 FAM181A PIGX PRPF31 DNAAF3 RNF4 SMG8 NEK6 ZFP36L2 C8orf44 HYCC1 PTMA ZBED3 CASC3 HOOK3 CD160 DCTD SCAI
GFUS GRB2 PHF19 SNAPC5 ALDH1L2 CHD3 GOLGA7B MROH5 ENDOV ZNF808 ATP1A3 LRRC23 NCBP1 SPRYD7 IFI30 NDUFA10 XPOT RABIF ZFAND2A TCEAL3 WWC1 POLD4 RAB26 ZNF140 PACRGL
SLC13A5 DAOA RBCK1 THSD4 SFTA2 RIOK1 RAC1 LRRTM3 PRKCSH HTR3C BCAT2 FAM167A ALKBH4 TDRD10 PABPN1 TDP1 PPP4R3B CD68 RHOD SYT11 PHLDB3 ETV3L LONRF1 OR13G1 ATP5MK
SLC51A MRPL52 ZNF473 GOLGB1 CD151 HMGXB3 ZNF749 CGN GSPT1 DCTN6 CHRNG EDNRB CHML ATXN7L1 TMEM184A ZDHHC17 ANK2 CECR2 TCL1A DDX39B BMS1 CNEP1R1 TMEM187 HTR4 TRAV6
TSTD2 TRA2A MTAP NET1 CDC45 COL2A1 NCS1 GPHRA RAD9A TBL3 PCBP3 RERE ARHGEF18 BRD4 CYP17A1 DCTN1 HIC1 METTL13 SPTBN4 ENDOU ITGA5 ZNF682 RAB7A FUT8 SUV39H1
NELFA DCTN4 ZNF471 AAK1 SUGT1 PDE4C AASS STX7 SLC5A10 ORMDL3 DDX5 STYX AOPEP KNTC1 CTSS TMEM9B PCMTD1 LPAR2 C3orf86P RAPH1 SLF1 ZNF45 AVP C16orf54 WDR5
TPSB2 LMF1 CARD14 CACNB2 TRIM11 NAV1 C7orf25 ADIPOR2 PTDSS1 TIGD1 H3-3A PNMA8C BLOC1S5 NCAN SLC6A5 TMEM169 INAVA MYBPC3 RDH5 TRMT13 ATP11B STPG2 BTBD16 TNFRSF6B TNNI1
HMGN2 PVR PLA2G4C MARCHF7 RIMKLB CCER2 C11orf71 NRIP2 RNF13 DCTN2 AGPAT5 DYNC1LI2 METTL2A FASLG SLC44A3 HMCN1 SAA1 TBP PDCL3 SLC16A10 FBXO44 OBP2A SYNGR3 FBXO7 FCRL5
WIZ TOR1A MUC20 PCYT1A FXYD2 CDC25C WHRN ARMH3 ADCY4 STARD3 SMIM5 BLOC1S5-TXNDC5 BUD23 RUMY1 KRAS POLDIP3 JADE3 WFS1 CATSPERG ZNF526 AQP3 SENP3 RHEB KRT16 MTRR
KIF5C YIPF3 CDC42BPG METTL9 SLC25A34 DNAJB14 TBPL1 MPV17 ACTB CDK2AP1 ZNF746 GLIS1 LTBP4 DIRAS1 S100A1 PXDN CAPZA2 RAMP2 FAN1 FBLN1 NTN4 FBXL16 COQ8A COL25A1 NUP93
ISG20L2 RPS16 CA2 TECTB CATSPERB AMY2B TMEM117 ZNF587B EEIG1 NSMCE1 ERLIN2 CP YPEL4 RNF224 P2RX6 ZNF622 PYROXD1 GJC2 ALG2 CBFA2T3 NR3C1 NEK8 SCPEP1 INSR IFT140
SAA2 FOXK2 GPR55 HSD11B1L C10orf143 FOXI1 CDC73 MYB C9orf40 JKAMP NBN EPHB6 HK3 TRIM65 UGP2 COL9A3 WDR33 GANAB SAA2-SAA4 RANBP6 NPLOC4 CDC37L1 SPRY1 NASP ANKH
GLDC CDC14B FPR2 GRM4 SMCO2 RABGGTA IL1R2 DDIAS SMAD3 CCDC137 SAP130 TIMM17B AGTR1 UFSP2 USP49 ANKRD36 LKAAEAR1 BEND3 HCLS1 DDX10 PAPPA2 CDC34 DYRK2 GCA RIF1
PLAG1 TBC1D22B B4GALT7 WWP1 ANAPC5 PLCD4 C12orf71 FARSA SLCO4C1 MBL2 BACE1 BMP7 CST9 PLEKHA7 FBXO42 EPHA2 MSMO1 SH3GLB2 KLHDC10 RAP2B GPATCH4 SURF2 UNC80 UBAP2 SYDE2
GTPBP10 EEPD1 ABHD2 SPHK2 DRAM1 HYKK SYNC PTPN5 KCNAB1 FAM161B IGHD3-10 TMED2 VCAM1 FBXO10 RIPK2 C15orf62 ARPC1A NUDT15 ARHGAP22 ZNF286B NT5C2 ZNF839 ZBTB22 CACTIN SARM1
GFY CSNK1D FNIP2 TMX2 LYRM2 ZNRD2 ACOT2 ZNF28 CCDC57 SEC31B COMMD8 FERMT3 MYMK CORO1C EIF3I NFE2L1 ST20 GPR4 ZNF326 BPNT1 FAM209A MAPK13 OSGEPL1 TPRG1 LCP2
FUBP3 EDN1 NFKBIB ZNF184 SPDYE3 EHBP1L1 HAND2 FARP1 ARPP21 SHMT1 DCDC2C CTSD HNRNPH1 LRRFIP1 C1orf174 KIF22 FAM227A CAVIN2 STK11 HGS PFDN2 CRIPAK RPL10 STK24 CUL3
VIM RNF40 CREB3L2 RLN1 GNG4 C1GALT1 PNMA8B RENBP GDAP1 LRRN4CL SLC35F5 EIF1AX NUSAP1 MRPL27 BCKDK KIAA1671 PPA2 WDR55 DTD2 GAREM1 CNBP PLAAT3 FUT5 NRBP1 ZNF678
LYPLAL1 ST18 RBM4 C8orf76 HNRNPH3 RHOQ CDC25B GPR19 FBXO24 NDRG1 GAL3ST4 SH3GL2 SEPTIN1 B3GNT7 CFAP298 EYA2 TIPE3 RIN1 SLC7A6OS SPPL2B GMCL1 SIRPB2 MSH5 GNAZ PITPNA
KLRK1 SGSM2 ZNF114 KLHL12 CTRB1 PDE9A ADCK1 ANKRD36C LIN28B SKIC8 GRAMD1A FKBP14 SVOP CDK8 STAT5A CSNK1G3 BCL2 PLSCR2 ACOT13 CMC2 LMOD3 GEMIN6 GPR142 CAD SOX6
YAP1 KAT6B BEAN1 ZNF510 OXA1L SHH IGHG4 CPA3 ERICH6 IFT81 ZNF653 SAXO4 SLC22A15 HLA-DMA RREB1 TMEM237 BIRC6 SPAG16 ITGA2B EIF4A1 RAI1 LTBP2 FBXW11 ZDHHC5 APC2
MEPCE HDGFL2 RAB11FIP5 VIL1 IFIH1 GSX2 STAB2 COL4A1 GRIN2B LIPT2 SSPOP CCNE2 TACR2 MAPK8IP3 GOT1L1 TFRC PARN COX6B1 CCDC163 DGAT2 CMKLR2 ORC4 RPL13 ZMIZ2 CFAP184
TERT SACS RRP1B SRP19 BFSP1 POPDC3 SF1 HSPE1 OGFOD2 RHBDD2 CAT SUDS3 CLN5 XPR1 ZMYM5 DENND3 ZNF689 ZNF180 MYO9B CORO2A PTPN12 SIGLEC7 IGDCC3 TK2 PERM1
WNK2 CHN1 ADGRE5 PEPD SLC7A7 TXNDC15 LAMB1 CIBAR1 ZNF410 CFAP74 ADK IRGQ KLK9 MYH2 ARID3B GPN3 CGB1 MED9 CYREN CRHR1 CD8A PPL SNAPC3 JDP2 ISY1
LYPD1 SMARCA5 KCTD17 HSPBAP1 SCN7A HIPK2 FN3KRP TMEM65 SMUG1 ZNF366 TMEM221 DYNLL1 AGRN NKAPD1 TIMM29 TRBV5-1 EPS8 YWHAQ CAPS2 DPM3 GML PI4K2B CRTAP INKA1 MS4A1
HMCN2 SOCS4 SLURP1 OR6B3 DNAJC11 MTSS1 CD164L2 FHDC1 TTC16 HSPB7 SPATA31G1 CRTC2 FRMD5 ANKS1B CPXM2 ANO5 SNAPIN RPP30 SPINK4 PFN1 ZNF646 UPF1 MFAP3 SPNS2 MTUS2
GEMIN2 ATP6V1G2 ARPIN NUMA1 DAPK2 ZSWIM9 TMEM201 ZSCAN22 GJC1 GGA1 KLHL26 BICRAL TAF1B PEX6 BICRA ST8SIA4 PSPC1 WDSUB1 CNN1 GFI1 SLC2A11 ADAT2 SPTAN1 OAZ3 SCCPDH
MTO1 SORBS1 SGMS2 PINX1 TTI2 IGHJ1 BAIAP2L1 AKT1 LAMP3 MED25 KSR2 SLC16A7 CTSF ARHGAP30 MYO15A FEM1A TMED10 ZNF511-PRAP1 RNF10 LRRC19 TRAV8-6 PARK7 AURKA OSCAR YBX3
ZDHHC4 FBP1 TRMT10C MBTPS1 ZNF467 AQP12A PECAM1 KCNJ2 POPDC2 CD55 IRAK1BP1 ST6GALNAC4 AP3D1 TM6SF2 SIT1 ATG12 KDM4C PTGES3 CHRND LAP3 KCNH1 RAP1GAP RCVRN RIOX2 F2RL3
MRPL46 KLHL2 ARHGAP31 PMPCA SLC9A8 TSTD1 ARHGAP35 IGHV3-20 CCDC144A NDRG4 TMIGD3 PARD6A SHC1 RBSN PMVK FAM8A1 TAOK2 LYNX1 ZER1 CLEC10A UBE4B NLGN1 RGS19 PPP1R10 PRKACB
GIPC1 ABCG1 SMC3 GARIN1A SLC23A2 FAM220A WDR83OS DNAI7 PABPC1L TIA1 HDDC3 SORBS2 RTP5 RGS1 PML SLC25A12 TMEM214 DENND5B RASA1 MYO1B USP6NL TRAM1 IPO8 RIPOR3 TENT5B
LINGO3 TM9SF3 CDK5RAP3 TNFRSF10A PCF11 CLEC17A MRPL49 NDUFAB1 LSM11 ADCY2 ERBB2 TCTA HACD2 BCL7C WFDC10B TONSL TALDO1 KIF20B SLC35A1 RSRC1 SLC8A2 TAF10 KDM3A DGKE TNIP1
KCNJ11 H1-5 ROMO1 SLC16A5 TRAPPC11 XRCC1 EDEM3 SYMPK CIB4 RBBP9 TPX2 ACER1 YAF2 ARID3A PSTK TNFAIP3 RNF215 CRIPT SLCO4A1 NKG7 TUBGCP5 HOMER1 SRMS ZFTRAF1 PPM1K
PPP2R3C CELA3A SLC2A4RG GRK3 LAMTOR3 ACSL5 SCFD2 OSBPL10 REST CSAD CEP83 KLHL24 HADH PDAP1 CTCF MRPL38 MARCHF3 TPH2 MDH2 FARSB CALM2 DDAH1 ANKMY2 COQ8B KRT19
FOXM1 TSPAN14 ZNF107 ZP2 ALDH1A2 MT2A ANKZF1 COASY RNF38 CDH6 MRPL2 TP73 DSE C6orf47 AGO1 ZBTB40 NCOA1 HYAL3 TSLIG1 HLA-C MLIP NT5DC2 PLEK2 PCED1A VPS51
CROCC2 F12 RPL13A PGA5 CCN5 ABCF1 DHRS13 CKAP2L CHCHD6 ATP23 LGR4 TMEM18 ZNF584 FANCA ST8SIA1 MTCH1 MEAK7 CNTNAP4 USP35 ZBTB4 POPDC1 ZGPAT SPCS3 MRGPRE LPXN
GLP2R RTF1 AUH TMEM41B SELPLG POFUT4 ANKRD2 TARBP2 SACK1A KLHL20 TYW1 AK6 ABCA2 CILP SBK2 LOC400499 SNX10 FRYL LETM2 CRLF1 ATP5MC2 SHISA3 NCALD SEPTIN9 YJU2
ST3GAL2 TNFRSF4 CAPN5 STK32C INTS1 XPA APH1A RBM15B GPR180 TOP6BL ATG5 TMEM248 SRSF1 ODAD1 BCOR PAIP2B TTC7B ARL6IP1 ASIP PCNX2 STK17B PZP METTL23 SDHC ALKBH6
AKAP17A ATP6AP2 GLRX5 CDCP1 DNASE1L3 PRKN MARCHF9 DEFB119 SPSB3 GLT1D1 EIF2B2 SPATA32 MAP1B ZG16 ZBTB32 ADSS1 TIGD4 CELF6 UBR5 PROKR1 CHD2 RGS10 IL21R PYCR1 TRAV9-2
WDR25 NAPA RPL10A ZNF213 SH3GL1 STAT1 ELAPOR1 SPRING TBC1D20 LRRC26 ZAP70 MGAT4A IFFO1 SNRPG MRPL14 NEMP1 CLDN4 CNIH2 SF3B3 RGL3 COPS7A MED31 ATRN WDPCP RAB8A
PLEK THYN1 CDH12 MEF2A ABCA8 ASPSCR1 RPGRIP1 NFE2L2 XAF1 METTL8 SLC27A3 BCL2L1 NAA10 SPMIP9 FAM185A RBM26 IGKV3OR2-268 VPS25 NABP2 TM2D1 FGR KALRN DEPDC4 CACNA1H HLA-DQB2
CDC42EP2 DENND5A JAK1 MUCL3 PLA2G15 TOP3B KBTBD11 TM4SF19 NUCB2 THAP5 UFD1 ELOA POLK ZFX MAP1S SHLD3 FASTKD2 KHDRBS3 SPAG5 DCLRE1B IRF5 SMARCD3 CNNM4 RPS17 SNRPD2
TMTC2 WDR3 LRRC45 ZFYVE1 SETD6 TMEM235 CKB KRT78 ACTG1 SLC15A3 ATP7B PIP5K1B C19orf47 TIPARP QSOX2 PTRHD1 ULK4 HAAO MOB3A MYO18B SLC19A2 RBIS REPS1 BYSL AIF1
FBXO48 RRAGB RNPEPL1 DAZAP1 NARF HPCAL1 ADSL SNRPA1 TESK1 PCGF3 ASRGL1 WDFY1 S100A16 ZDHHC11B ZNF160 TFE3 CEBPZ EFL1 CCDC28B ALDH16A1 LARP4 SLC6A20 COL4A3 ANKRD33B RPS29
TYMP AKTIP STXBP5 PLAGL1 BRICD5 RRP12 SLC3A1 CNOT12 MDFI POLR2J3 CCDC15 TNIK KRT77 DUS4L IFI6 RBL1 MTCL1 SAG BHLHA15 GAL3ST1 CAMP ENHO TBC1D10C EIF3F MTERF4
MDM4 WDR46 NOL12 SLC35B4 FKBP1A SP3 GPR78 ZNF692 ZKSCAN3 POU2F3 TECR RNF183 VTN CELF1 HCFC2 OR51A7 NTS SBDS DGKZ BAZ2A TNFSF15 NCBP2AS2 ATP5F1A UBE2L5 NDEL1
UROS KCTD6 GTF2I SMPD3 RAB11A UQCC3 FDPS TLE1 ACD DCAF8 CDK13 APTX SLC25A39 EMG1 ING5 GMIP MAFB DNAJB13 COXFA4L3 ANKRA2 GID4 OAZ1 ERCC4 TMEM127 FGF10
ZFAND2B SLC2A3 TOM1L1 ADGRE3 SH3RF2 ERH RAD21 TSSK6 MZB1 NSD2 SMIM7 CEP44 IFNAR2 NCMAP MAN1B1 CDH9 SRBD1 CFL1 VPS36 FAXDC2 ANP32E NLRX1 SLC22A17 CALCOCO1 TRAPPC8
PDCL MBD3 CCNA2 BBS1 AP1AR SELENOV SLC38A9 CXCL6 SUPT6H VAMP8 ARMC2 CNOT8 CHST15 ZHX3 ING1 KCNA6 PRAM1 ADD1 RPS6KB2 KLRF2 DNAH14 SMPDL3B DOCK3 ZNF609 CABLES1
STOML1 ABI3BP DENND11 E2F3 SLC25A10 SRARP LRP11 CORO2B MT1X NDUFC1 DSPP PLEKHA6 GBA2 FABP2 FASTK IFITM2 TTC19 ZMYND11 POLM ATP11A ITFG1 CHD1L TAF3 CCT4 MAP4K2
SLC26A4 GUCA1A ARAP1 NFKBIZ HCFC1 IL10RA SESN2 PJVK ANKRD44 ATP6V0A2 PROM1 KRABD5 CCDC192 ZNF443 SYCP2L CIROZ C12orf43 TPGS2 COMMD5 ZNF283 HECW2 WNT5B CC2D1A GALNT3 INO80
C10orf71 RCOR2 LSS PPM1J FAM204A TPM4 ATP6V1F RRP8 NECTIN4 NGLY1
